# Noma

Organism: Homo sapiens
Source: Enrichr library Rare Diseases GeneRIF Gene Lists
Set type: genes associated with a disease
Resource: https://www.ncbi.nlm.nih.gov/gene/about-generif

Genes (51):
- ABCC2 (ATP binding cassette subfamily C member 2)
- ADIPOQ (adiponectin, C1Q and collagen domain containing)
- ADM (adrenomedullin)
- AK2 (adenylate kinase 2)
- AK4 (adenylate kinase 4)
- ARHGAP33 (Rho GTPase activating protein 33)
- CCND1 (cyclin D1)
- CDC42 (cell division cycle 42)
- CDKN2A (cyclin dependent kinase inhibitor 2A)
- CHRNE (cholinergic receptor nicotinic epsilon subunit)
- CP (ceruloplasmin)
- CSF2 (colony stimulating factor 2)
- CTNNB1 (catenin beta 1)
- CXCL8 (C-X-C motif chemokine ligand 8)
- DNMT1 (DNA methyltransferase 1)
- DNMT3A (DNA methyltransferase 3 alpha)
- DNMT3B (DNA methyltransferase 3 beta)
- DNTTIP2 (deoxynucleotidyltransferase terminal interacting protein 2)
- EGFR (epidermal growth factor receptor)
- ERBB2 (erb-b2 receptor tyrosine kinase 2)
- FAS (Fas cell surface death receptor)
- GOLIM4 (golgi integral membrane protein 4)
- GRIN2B (glutamate ionotropic receptor NMDA type subunit 2B)
- HGF (hepatocyte growth factor)
- HLA-DQB1 (major histocompatibility complex, class II, DQ beta 1)
- HLA-DRB1 (major histocompatibility complex, class II, DR beta 1)
- HMGB2 (high mobility group box 2)
- HPSE (heparanase)
- KCNQ1 (potassium voltage-gated channel subfamily Q member 1)
- KDR (kinase insert domain receptor)
- KRAS (KRas proto-oncogene, GTPase)
- LCMT2 (leucine carboxyl methyltransferase 2)
- LGALS3BP (galectin 3 binding protein)
- LIPC (lipase C, hepatic type)
- MAPK8 (mitogen-activated protein kinase 8)
- MAPK9 (mitogen-activated protein kinase 9)
- MSLN (mesothelin)
- NCAPH2 (non-SMC condensin II complex subunit H2)
- PSMB8 (proteasome 20S subunit beta 8)
- PTGS2 (prostaglandin-endoperoxide synthase 2)
- PTK2 (protein tyrosine kinase 2)
- PTPN11 (protein tyrosine phosphatase non-receptor type 11)
- RASSF1 (Ras association domain family member 1)
- REST (RE1 silencing transcription factor)
- ROCK1 (Rho associated coiled-coil containing protein kinase 1)
- SERPINF1 (serpin family F member 1)
- TERT (telomerase reverse transcriptase)
- TNF (tumor necrosis factor)
- TP53 (tumor protein p53)
- TYMP (thymidine phosphorylase)
- VEGFA (vascular endothelial growth factor A)
